Relations of Homo sapiens RPL17 in curated interaction databases, through Pathway Commons

RPL17 interacts with AAR2 (BioGRID) [PMID 28515276]; AATF (BioGRID) [PMID 33961781]; ABT1 (BioGRID) [PMID 33961781]; ACE2 (BioGRID) [PMID 36057605]; ACTA2 (BioGRID) [PMID 22939629]; ACTC1 (BioGRID) [PMID 30890647]; ADARB1 (BioGRID) [PMID 33961781]; ADSS2 (BioGRID) [PMID 27684187]; AGO1 (IntAct) [PMID 17932509]; AGO2 (IntAct) [PMID 17932509]; AGR2 (BioGRID) [PMID 30575818]; AHCYL2 (BioGRID) [PMID 26344197]; AHSA1 (BioGRID) [PMID 26693507]; AIMP1 (BioGRID) [PMID 22863883]; ANLN (BioGRID) [PMID 31586073]; ANOS1 (BioGRID) [PMID 33961781]; APOBEC3B (BioGRID) [PMID 33961781]; ARAF (BioGRID) [PMID 29777862]; ARIH2 (BioGRID) [PMID 31253590]; ARL10 (BioGRID) [PMID 35844135]; ATG13 (BioGRID) [PMID 35271311]; ATG4B (BioGRID) [PMID 35271311]; ATP1B3 (BioGRID) [PMID 26344197]; AURKB (BioGRID) [PMID 31586073]; BAG1 (BioGRID) [PMID 34428256].
RPL17 interacts with BAP1 (BioGRID) [PMID 35446349]; BIRC3 (BioGRID) [PMID 30948266]; BMS1 (BioGRID) [PMID 33961781]; BOP1 (BioGRID) [PMID 33961781]; BRCA1 (BioGRID) [PMID 26831064]; BRD4 (BioGRID) [PMID 30554943, 31239290]; BRIX1 (BioGRID) [PMID 33961781]; BTF3 (BioGRID) [PMID 33644029]; BTRC (BioGRID) [PMID 36199071]; C1QBP (BioGRID) [PMID 33961781]; C1orf131 (BioGRID) [PMID 26472760]; C7orf50 (BioGRID) [PMID 33961781]; CALCOCO2 (BioGRID) [PMID 33545068]; CAND1 (BioGRID) [PMID 21145461]; CAPRIN1 (BioGRID) [PMID 35271311]; CAPZB (BioGRID) [PMID 35271311]; CBX6 (BioGRID) [PMID 33961781]; CCDC137 (BioGRID) [PMID 33961781]; CCDC140 (BioGRID) [PMID 33961781]; CCDC86 (BioGRID) [PMID 33961781]; CCNF (BioGRID) [PMID 33729478, 36114006]; CD81 (BioGRID) [PMID 23463506]; CDK7 (BioGRID) [PMID 36042349]; CDK9 (BioGRID) [PMID 26209609]; CEBPZ (BioGRID) [PMID 33961781].
RPL17 interacts with CEP135 (IntAct) [PMID 35709258]; CEP63 (IntAct) [PMID 35709258]; CEP76 (BioGRID) [PMID 23443559]; CFTR (IntAct) [PMID 29924966, 36012204]; CHD3 (BioGRID) [PMID 28977666, 33961781]; CHD4 (BioGRID) [PMID 28977666]; CHMP4B (BioGRID) [PMID 31586073]; CHMP4C (BioGRID) [PMID 31586073]; CIT (BioGRID) [PMID 31586073]; CNBP (BioGRID) [PMID 33961781]; COP1 (BioGRID) [PMID 37689310]; COPS5 (BioGRID) [PMID 21145461]; CTBP1 (IntAct) [PMID 31041561]; CTBP2 (IntAct/BioGRID) [PMID 21988832]; CTCF (BioGRID) [PMID 30459231, 33961781, 35271311]; CUL3 (BioGRID) [PMID 21145461, 35563538]; CYLD (BioGRID) [PMID 27591049]; DAP3 (BioGRID) [PMID 33961781]; DDRGK1 (BioGRID) [PMID 32807901]; DDX10 (BioGRID) [PMID 33961781]; DDX18 (BioGRID) [PMID 33961781]; DDX21 (BioGRID) [PMID 33961781]; DDX24 (BioGRID) [PMID 33961781]; DDX27 (BioGRID) [PMID 33961781]; DDX31 (BioGRID) [PMID 33961781].
RPL17 interacts with DDX50 (BioGRID) [PMID 33961781]; DDX54 (BioGRID) [PMID 33961781]; DDX6 (BioGRID) [PMID 35271311]; DES (BioGRID) [PMID 22939629]; DGCR8 (IntAct/BioGRID) [PMID 28514442, 33961781]; DHX30 (BioGRID) [PMID 33961781]; DHX36 (BioGRID) [PMID 33961781]; DHX57 (BioGRID) [PMID 33961781]; DHX8 (BioGRID) [PMID 33961781]; DKC1 (BioGRID) [PMID 33961781]; DNAJC15 (BioGRID) [PMID 33957083]; DNAJC2 (BioGRID) [PMID 33957083, 35271311]; DNAJC8 (BioGRID) [PMID 33957083]; DRG1 (BioGRID) [PMID 35271311]; DUX4 (IntAct/BioGRID) [PMID 26816005]; DYRK2 (IntAct) [PMID 32707033]; E4F1 (BioGRID) [PMID 33961781]; EBNA1BP2 (BioGRID) [PMID 33961781]; ECT2 (BioGRID) [PMID 31586073]; EEF1A1 (BioGRID) [PMID 22939629, 26344197]; EFTUD2 (BioGRID) [PMID 28515276]; EGFR (IntAct/BioGRID) [PMID 24189400]; EIF2S3 (BioGRID) [PMID 35271311]; EIF3E (IntAct/BioGRID) [PMID 26496610]; EIF4A3 (IntAct/BioGRID) [PMID 23084401].
RPL17 interacts with EIF6 (BioGRID) [PMID 22939629]; EMC9 (BioGRID) [PMID 35271311]; ENY2 (BioGRID) [PMID 35271311]; ERH (IntAct) [PMID 20360068]; ESR1 (IntAct/BioGRID) [PMID 21182205]; ESR2 (IntAct) [PMID 21182203]; EXOSC1 (IntAct/BioGRID) [PMID 26496610]; EZH2 (BioGRID) [PMID 36517590]; FANCD2 (BioGRID) [PMID 31180492]; FAU (IntAct) [PMID 25901680, 29143818]; FBL (IntAct/BioGRID) [PMID 22939629, 29568061]; FBP1 (BioGRID) [PMID 32041737]; FBXO7 (BioGRID) [PMID 27503909]; FBXW7 (BioGRID) [PMID 33658012]; FGF17 (BioGRID) [PMID 33961781]; FGFBP1 (BioGRID) [PMID 33961781]; FGFR3 (IntAct) [PMID 34591642]; FN1 (BioGRID) [PMID 19738201]; FNTB (BioGRID) [PMID 33961781]; FOLR1 (BioGRID) [PMID 34185411]; FOXO1 (BioGRID) [PMID 36964488]; FTSJ3 (BioGRID) [PMID 33961781]; FYTTD1 (BioGRID) [PMID 33961781]; FZR1 (BioGRID) [PMID 33306668]; G3BP1 (IntAct/BioGRID) [PMID 34901782, 35271311].
RPL17 interacts with G3BP2 (BioGRID) [PMID 35271311]; GADD45GIP1 (BioGRID) [PMID 33961781]; GATA4 (BioGRID) [PMID 35182466]; GFM2 (BioGRID) [PMID 26344197]; GLI4 (BioGRID) [PMID 33961781]; GLYR1 (BioGRID) [PMID 33961781]; GNB2 (BioGRID) [PMID 37689310]; GNL2 (BioGRID) [PMID 33961781]; GRWD1 (BioGRID) [PMID 29991511]; GSPT1 (BioGRID) [PMID 35271311]; GTPBP4 (BioGRID) [PMID 33961781]; GZF1 (BioGRID) [PMID 33961781]; H1-1 (BioGRID) [PMID 33961781]; H1-4 (BioGRID) [PMID 33961781]; H1-7 (BioGRID) [PMID 33961781]; H1-8 (BioGRID) [PMID 33961781]; H2AB2 (BioGRID) [PMID 33961781]; H2AB3 (BioGRID) [PMID 33961781]; H2AC11 (BioGRID) [PMID 33961781]; H2AC13 (BioGRID) [PMID 33961781]; H2AC15 (BioGRID) [PMID 33961781]; H2AC16 (BioGRID) [PMID 33961781]; H2AC17 (BioGRID) [PMID 33961781]; H2AC21 (BioGRID) [PMID 33961781]; H2AC4 (BioGRID) [PMID 22863883].
RPL17 interacts with H2AC8 (BioGRID) [PMID 22863883]; H3C1 (BioGRID) [PMID 26527279]; H3C10 (BioGRID) [PMID 26527279]; H3C11 (BioGRID) [PMID 26527279]; H3C12 (BioGRID) [PMID 26527279]; H3C2 (BioGRID) [PMID 26527279]; H3C3 (BioGRID) [PMID 26527279]; H3C4 (BioGRID) [PMID 26527279]; H3C6 (BioGRID) [PMID 26527279]; H3C7 (BioGRID) [PMID 26527279]; H3C8 (BioGRID) [PMID 26527279]; H4C1 (BioGRID) [PMID 30804502]; H4C11 (BioGRID) [PMID 30804502]; H4C12 (BioGRID) [PMID 30804502]; H4C13 (BioGRID) [PMID 30804502]; H4C14 (BioGRID) [PMID 30804502]; H4C15 (BioGRID) [PMID 30804502]; H4C16 (BioGRID) [PMID 30804502]; H4C2 (BioGRID) [PMID 30804502]; H4C3 (BioGRID) [PMID 30804502]; H4C4 (BioGRID) [PMID 30804502]; H4C5 (BioGRID) [PMID 30804502]; H4C6 (BioGRID) [PMID 30804502]; H4C8 (BioGRID) [PMID 30804502]; H4C9 (BioGRID) [PMID 30804502].
RPL17 interacts with HDAC4 (BioGRID) [PMID 27684187]; HDAC6 (BioGRID) [PMID 35676659]; HDGF (IntAct/BioGRID) [PMID 21907836]; HEXIM1 (BioGRID) [PMID 29845934]; HMGB1 (IntAct/BioGRID) [PMID 29721183]; HMGB2 (BioGRID) [PMID 35271311]; HNRNPU (IntAct/BioGRID) [PMID 26496610]; HP1BP3 (BioGRID) [PMID 33961781]; HSP90AA1 (BioGRID) [PMID 22939629]; HSP90AA5P (BioGRID) [PMID 22939629]; HSP90AB1 (BioGRID) [PMID 22939629]; HSPA5 (IntAct/BioGRID) [PMID 30021884, 36042349]; HSPA8 (BioGRID) [PMID 32687490]; ICAM1 (BioGRID) [PMID 23463506]; IGSF8 (BioGRID) [PMID 23463506]; IL17B (BioGRID) [PMID 33961781]; ILF2 (BioGRID) [PMID 22939629]; ILF3 (BioGRID) [PMID 22939629, 33961781, 35271311]; IMP3 (BioGRID) [PMID 26344197]; IMP4 (BioGRID) [PMID 33961781]; INO80B (BioGRID) [PMID 28561026]; INS (BioGRID) [PMID 32457219]; ITFG1 (BioGRID) [PMID 25437307]; ITGA4 (BioGRID) [PMID 22623428]; JUN (IntAct) [PMID 25609649].
RPL17 interacts with KARS1 (BioGRID) [PMID 22863883]; KCNJ2 (IntAct) [PMID 32541000]; KIF14 (BioGRID) [PMID 31586073]; KIF20A (BioGRID) [PMID 31586073]; KIF23 (BioGRID) [PMID 31586073]; KNOP1 (BioGRID) [PMID 33961781]; KRAS (BioGRID) [PMID 27684187]; KRI1 (BioGRID) [PMID 33961781]; KRR1 (BioGRID) [PMID 33961781]; L1TD1 (IntAct) [PMID 25702638]; LARP1 (BioGRID) [PMID 33961781]; LARP1B (BioGRID) [PMID 33961781]; LARP7 (BioGRID) [PMID 29845934, 33961781]; LBR (BioGRID) [PMID 33961781]; LGALS9 (BioGRID) [PMID 31995728]; LIN28A (IntAct/BioGRID) [PMID 33961781, 34816099]; LLPH (BioGRID) [PMID 33961781]; LRRC59 (BioGRID) [PMID 32788342]; LRRK2 (IntAct) [PMID 24725412]; LTV1 (BioGRID) [PMID 33961781]; LYAR (BioGRID) [PMID 33961781]; MAFB (BioGRID) [PMID 31822558]; MAGEB10 (IntAct/BioGRID) [PMID 28514442, 33961781]; MAGEB2 (BioGRID) [PMID 33961781]; MAGOH (IntAct/BioGRID) [PMID 23084401].
RPL17 interacts with MAK16 (BioGRID) [PMID 33961781]; MALSU1 (BioGRID) [PMID 33961781]; MAPT (IntAct) [PMID 26269332, 35063084]; MCM2 (BioGRID) [PMID 25963833]; MECP2 (IntAct/BioGRID) [PMID 28514442, 33961781]; MEN1 (BioGRID) [PMID 35850772]; MEPCE (BioGRID) [PMID 29845934]; METAP2 (BioGRID) [PMID 35271311]; METTL14 (IntAct/BioGRID) [PMID 29507755, 36597993]; MICALL2 (BioGRID) [PMID 36307841]; MKRN1 (BioGRID) [PMID 31640799]; MOSPD2 (IntAct) [PMID 29858488]; MPHOSPH10 (BioGRID) [PMID 33961781]; MRPL1 (BioGRID) [PMID 33961781]; MRPL13 (BioGRID) [PMID 33961781]; MRPL15 (BioGRID) [PMID 33961781]; MRPL16 (BioGRID) [PMID 33961781]; MRPL17 (BioGRID) [PMID 33961781]; MRPL18 (BioGRID) [PMID 33961781]; MRPL2 (BioGRID) [PMID 33961781]; MRPL20 (BioGRID) [PMID 33961781]; MRPL23 (BioGRID) [PMID 33961781]; MRPL24 (BioGRID) [PMID 26344197, 33961781]; MRPL27 (BioGRID) [PMID 33961781]; MRPL28 (BioGRID) [PMID 33961781].
RPL17 interacts with MRPL3 (BioGRID) [PMID 33961781]; MRPL30 (BioGRID) [PMID 33961781]; MRPL32 (BioGRID) [PMID 33961781]; MRPL35 (BioGRID) [PMID 33961781]; MRPL38 (BioGRID) [PMID 33961781]; MRPL39 (BioGRID) [PMID 33961781]; MRPL4 (BioGRID) [PMID 26344197, 33961781]; MRPL40 (BioGRID) [PMID 33961781]; MRPL42 (BioGRID) [PMID 33961781]; MRPL44 (BioGRID) [PMID 33961781]; MRPL45 (BioGRID) [PMID 33961781]; MRPL46 (BioGRID) [PMID 33961781]; MRPL47 (BioGRID) [PMID 33961781]; MRPL48 (BioGRID) [PMID 33961781]; MRPL49 (BioGRID) [PMID 33961781]; MRPL50 (BioGRID) [PMID 33961781]; MRPL51 (BioGRID) [PMID 33961781]; MRPL52 (BioGRID) [PMID 33961781]; MRPL55 (BioGRID) [PMID 33961781]; MRPL57 (BioGRID) [PMID 33961781]; MRPL9 (BioGRID) [PMID 33961781]; MRPS11 (BioGRID) [PMID 33961781]; MRPS14 (BioGRID) [PMID 33961781]; MRPS18A (BioGRID) [PMID 33961781]; MRPS18B (BioGRID) [PMID 33961781].
RPL17 interacts with MRPS18C (BioGRID) [PMID 33961781]; MRPS23 (BioGRID) [PMID 33961781]; MRPS24 (BioGRID) [PMID 33961781]; MRPS25 (BioGRID) [PMID 33961781]; MRPS26 (BioGRID) [PMID 33961781]; MRPS27 (BioGRID) [PMID 33961781]; MRPS30 (BioGRID) [PMID 33961781]; MRPS31 (BioGRID) [PMID 33961781]; MRPS33 (BioGRID) [PMID 33961781]; MRPS35 (BioGRID) [PMID 33961781]; MRPS5 (BioGRID) [PMID 26344197, 33961781]; MRPS7 (BioGRID) [PMID 26344197, 33961781]; MRPS9 (BioGRID) [PMID 33961781]; MTERF3 (BioGRID) [PMID 33961781]; MTOR (IntAct) [PMID 21376236]; MYBBP1A (BioGRID) [PMID 33961781]; MYC (BIND/BioGRID) [PMID 12808131, 29467282, 35013218, 36424410]; MYCN (BioGRID) [PMID 35013218]; NAA10 (IntAct) [PMID 15496142]; NAA40 (BioGRID) [PMID 33916271]; NAP1L1 (IntAct/BioGRID) [PMID 26186194, 28514442, 33961781]; NAT10 (BioGRID) [PMID 33961781]; NCAPH (BioGRID) [PMID 35271311]; NCBP1 (IntAct) [PMID 32960270]; NCL (BioGRID) [PMID 27049334].
RPL17 interacts with NCLN (BioGRID) [PMID 32820719]; NDN (BioGRID) [PMID 32529326]; NEIL1 (BioGRID) [PMID 33961781]; NFX1 (BioGRID) [PMID 17267499, 31059266]; NGDN (BioGRID) [PMID 33961781]; NHLRC2 (BioGRID) [PMID 30397336]; NIFK (BioGRID) [PMID 33961781]; NKTR (BioGRID) [PMID 33961781]; NLRP7 (BioGRID) [PMID 33838681]; NOC2L (BioGRID) [PMID 33961781]; NOC3L (BioGRID) [PMID 33961781]; NOC4L (BioGRID) [PMID 33961781]; NOL10 (BioGRID) [PMID 33961781]; NOP16 (BioGRID) [PMID 33961781]; NOP2 (BioGRID) [PMID 33961781]; NOP53 (BioGRID) [PMID 33961781]; NOP56 (BioGRID) [PMID 12777385]; NOTCH2 (BioGRID) [PMID 33961781]; NPM1 (IntAct/BioGRID) [PMID 26496610, 35271311]; NPM3 (BioGRID) [PMID 33961781, 35271311]; NR2C2 (BioGRID) [PMID 30463901]; NSA2 (BioGRID) [PMID 33961781]; NSD2 (BioGRID) [PMID 33961781]; NTRK1 (BioGRID) [PMID 25921289]; NUDT3 (IntAct/BioGRID) [PMID 21900206].
RPL17 interacts with NVL (BioGRID) [PMID 33961781]; OCIAD2 (IntAct/BioGRID) [PMID 30021884]; OTUD4 (BioGRID) [PMID 33961781]; OXSR1 (BioGRID) [PMID 22863883]; PA2G4 (IntAct) [PMID 33479117]; PABPC1 (BioGRID) [PMID 26344197]; PAK1IP1 (BioGRID) [PMID 33961781]; PAK4 (IntAct) [PMID 29100370]; PAN2 (BioGRID) [PMID 23398456]; PATZ1 (BioGRID) [PMID 33961781]; PDCD11 (BioGRID) [PMID 33961781]; PDZD8 (BioGRID) [PMID 35271311]; PHB1 (BioGRID) [PMID 27025967]; PIAS1 (BioGRID) [PMID 34537242]; PIH1D1 (BioGRID) [PMID 28515276]; PINK1 (BioGRID) [PMID 31300519]; PLEKHA4 (BioGRID) [PMID 31091453]; PNMA8A (BioGRID) [PMID 33961781]; POC5 (IntAct) [PMID 35709258]; POP1 (BioGRID) [PMID 33961781]; PPAN (BioGRID) [PMID 33961781]; PPP1CC (BioGRID) [PMID 30344098]; PPP2R2B (IntAct) [PMID 19156129]; PRC1 (BioGRID) [PMID 31586073]; PRKN (BioGRID) [PMID 32929329, 35256949, 35509820].
RPL17 interacts with PRKRA (BioGRID) [PMID 33961781]; PRP4K (BioGRID) [PMID 33961781]; PRPF8 (BioGRID) [PMID 28515276]; PRR3 (BioGRID) [PMID 33961781]; PSPC1 (BioGRID) [PMID 35271311]; PTCD3 (BioGRID) [PMID 33961781]; PTEN (BioGRID) [PMID 31685992]; PTPN6 (BioGRID) [PMID 28675297]; PUM3 (BioGRID) [PMID 33961781]; PURA (BioGRID) [PMID 33961781]; PXN (BIND) [PMID 15163412]; RACK1 (IntAct/BioGRID) [PMID 25901680, 29143818, 35271311]; RAD21 (BioGRID) [PMID 22145905]; RAF1 (BioGRID) [PMID 36244648]; RARA (BioGRID) [PMID 26496610, 35271311]; RB1CC1 (BioGRID) [PMID 34226595]; RBM19 (BioGRID) [PMID 33961781]; RBM28 (BioGRID) [PMID 33961781]; RBM39 (BioGRID) [PMID 28302793]; RBM42 (BioGRID) [PMID 35271311]; RBM47 (BioGRID) [PMID 33961781]; RBM8A (BioGRID) [PMID 35271311]; RBMX2 (BioGRID) [PMID 33961781]; RBX1 (BioGRID) [PMID 30349055]; RC3H1 (BioGRID) [PMID 30209976].
RPL17 interacts with RC3H2 (BioGRID) [PMID 30209976]; RCHY1 (BioGRID) [PMID 34091597]; RECQL4 (BioGRID) [PMID 29229926]; REST (BioGRID) [PMID 27976729]; REXO4 (BioGRID) [PMID 33961781]; RICTOR (IntAct) [PMID 21376236]; RIN3 (BioGRID) [PMID 32552912]; RIOK1 (BioGRID) [PMID 21081503]; RIOX2 (BioGRID) [PMID 33961781]; RNF113A (BioGRID) [PMID 35819319]; RNF144A (BioGRID) [PMID 29212245]; RNF151 (BioGRID) [PMID 33961781]; RNF2 (BioGRID) [PMID 24457600]; RNF4 (BioGRID) [PMID 29180619]; RNH1 (BioGRID) [PMID 33961781]; RPF1 (BioGRID) [PMID 33961781]; RPL10 (IntAct/BioGRID) [PMID 26496610]; RPL10A (IntAct/BioGRID) [PMID 22939629, 25901680, 29143818, 33961781, 35831314]; RPL10L (IntAct/BioGRID) [PMID 22939629, 25901680, 29143818, 33479117]; RPL11 (IntAct/BioGRID) [PMID 22939629, 25901680, 26344197, 29143818, 33479117, 33961781 and 2 more]; RPL12 (BioGRID) [PMID 22939629, 26344197, 35831314]; RPL13 (IntAct/BioGRID) [PMID 22939629, 25901680, 29143818, 33479117, 33961781, 35831314]; RPL13A (IntAct/BioGRID) [PMID 25901680, 26344197, 29143818, 33479117, 33961781]; RPL14 (IntAct/BioGRID) [PMID 22939629, 25901680, 29143818, 33479117, 33961781]; RPL15 (IntAct/BioGRID) [PMID 22939629, 25901680, 26344197, 29143818, 33479117].
RPL17 interacts with RPL18 (IntAct/BioGRID) [PMID 22939629, 25901680, 26344197, 29143818, 33479117]; RPL18A (IntAct/BioGRID) [PMID 22939629, 25901680, 29143818, 33479117]; RPL19 (IntAct/BioGRID) [PMID 22939629, 25901680, 26344197, 29143818, 33479117, 33961781]; RPL21 (IntAct/BioGRID) [PMID 22863883, 22939629, 25901680, 29143818, 33479117]; RPL22 (IntAct/BioGRID) [PMID 22939629, 25901680, 29143818, 33479117, 35831314]; RPL23 (IntAct/BioGRID) [PMID 22939629, 25901680, 26344197, 29143818, 35831314]; RPL23A (IntAct/BioGRID) [PMID 22939629, 25901680, 26344197, 29143818, 33479117, 33961781 and 1 more]; RPL24 (IntAct/BioGRID) [PMID 22939629, 25901680, 26344197, 29143818, 33479117, 35831314]; RPL26 (IntAct/BioGRID) [PMID 21376236, 22863883, 25901680, 26344197, 29143818, 33479117 and 1 more]; RPL26L1 (BioGRID) [PMID 26344197, 33961781]; RPL27 (IntAct/BioGRID) [PMID 25901680, 29143818, 33479117, 35831314]; RPL27A (IntAct/BioGRID) [PMID 25901680, 26344197, 29143818, 33479117]; RPL28 (IntAct/BioGRID) [PMID 25901680, 29143818, 33479117, 33961781]; RPL29 (IntAct/BioGRID) [PMID 22939629, 25901680, 29143818, 33479117, 35831314]; RPL3 (IntAct/BioGRID) [PMID 22939629, 25901680, 26344197, 29143818, 33479117, 33961781]; RPL30 (IntAct/BioGRID) [PMID 25901680, 29143818, 33479117, 33961781, 35831314]; RPL31 (IntAct/BioGRID) [PMID 22939629, 25901680, 29143818, 34079125, 35831314]; RPL32 (IntAct/BioGRID) [PMID 22939629, 25901680, 26344197, 29143818, 33479117, 33961781]; RPL34 (IntAct) [PMID 25901680, 29143818, 33479117]; RPL35 (IntAct/BioGRID) [PMID 22863883, 25901680, 26344197, 29143818, 33479117, 33961781]; RPL35A (IntAct/BioGRID) [PMID 25901680, 26344197, 29143818, 33479117]; RPL36 (IntAct/BioGRID) [PMID 22863883, 25901680, 29143818, 33479117, 33961781]; RPL36A (IntAct) [PMID 25901680, 29143818, 33479117]; RPL36AL (BioGRID) [PMID 33961781]; RPL37 (IntAct/BioGRID) [PMID 25901680, 29143818, 33479117, 35831314].
RPL17 interacts with RPL37A (IntAct/BioGRID) [PMID 22939629, 25901680, 29143818, 33479117]; RPL38 (IntAct/BioGRID) [PMID 22939629, 25901680, 29143818, 33479117, 35831314]; RPL39 (IntAct) [PMID 25901680, 29143818, 33479117]; RPL4 (IntAct/BioGRID) [PMID 22939629, 25901680, 26344197, 29143818, 33479117, 33961781 and 2 more]; RPL41 (IntAct) [PMID 25901680, 29143818]; RPL5 (IntAct/BioGRID) [PMID 22939629, 25901680, 26344197, 29143818, 33479117, 33961781 and 2 more]; RPL6 (IntAct/BioGRID) [PMID 22939629, 25901680, 29143818, 33479117, 35831314]; RPL7 (IntAct/BioGRID) [PMID 22939629, 25901680, 26344197, 29143818, 33479117]; RPL7A (IntAct/BioGRID) [PMID 22939629, 25901680, 29143818, 33479117, 35831314]; RPL7L1 (BioGRID) [PMID 33961781]; RPL8 (IntAct/BioGRID) [PMID 22939629, 25901680, 26344197, 29143818, 33479117, 33961781]; RPL9 (IntAct/BioGRID) [PMID 22939629, 25901680, 26344197, 29143818, 33479117, 35831314]; RPL9P7 (IntAct/BioGRID) [PMID 22939629, 25901680, 26344197, 29143818, 33479117, 35831314]; RPL9P8 (IntAct/BioGRID) [PMID 22939629, 25901680, 26344197, 29143818, 33479117, 35831314]; RPLP0 (BioGRID) [PMID 22939629, 33961781, 35831314]; RPLP0P6 (BioGRID) [PMID 22939629]; RPLP1 (BioGRID) [PMID 35831314]; RPLP2 (BioGRID) [PMID 35831314]; RPS10 (IntAct/BioGRID) [PMID 25901680, 29143818, 33961781]; RPS10P5 (BioGRID) [PMID 22939629]; RPS11 (IntAct/BioGRID) [PMID 22939629, 25901680, 26344197, 29143818]; RPS12 (IntAct/BioGRID) [PMID 22939629, 29143818]; RPS13 (IntAct/BioGRID) [PMID 22939629, 25901680, 26344197, 29143818, 33961781]; RPS14 (IntAct/BioGRID) [PMID 25901680, 26344197, 29143818]; RPS15 (IntAct/BioGRID) [PMID 25901680, 26344197, 29143818, 33961781].
RPL17 interacts with RPS15A (IntAct/BioGRID) [PMID 22939629, 25901680, 26344197, 29143818]; RPS16 (IntAct/BioGRID) [PMID 21376236, 22939629, 25901680, 29143818, 35271311]; RPS17 (IntAct) [PMID 25901680, 29143818]; RPS18 (IntAct/BioGRID) [PMID 25901680, 26344197, 29143818]; RPS19 (IntAct/BioGRID) [PMID 22939629, 25901680, 29143818, 33961781]; RPS2 (IntAct/BioGRID) [PMID 22939629, 25901680, 26344197, 29143818, 33961781]; RPS20 (IntAct/BioGRID) [PMID 22939629, 25901680, 26344197, 29143818]; RPS21 (IntAct/BioGRID) [PMID 22939629, 25901680, 29143818]; RPS23 (IntAct/BioGRID) [PMID 22939629, 25901680, 26344197, 29143818]; RPS24 (IntAct/BioGRID) [PMID 22939629, 25901680, 29143818]; RPS25 (IntAct/BioGRID) [PMID 22939629, 25901680, 29143818]; RPS26 (IntAct/BioGRID) [PMID 22939629, 25901680, 29143818]; RPS27 (IntAct) [PMID 25901680, 29143818]; RPS27A (IntAct/BioGRID) [PMID 22939629, 25901680, 26344197, 29143818, 33961781]; RPS27L (BioGRID) [PMID 22939629]; RPS28 (IntAct/BioGRID) [PMID 22939629, 25901680, 29143818]; RPS29 (IntAct) [PMID 25901680, 29143818]; RPS3 (IntAct/BioGRID) [PMID 22939629, 25901680, 26344197, 29143818, 33961781]; RPS3A (IntAct/BioGRID) [PMID 22939629, 25901680, 26344197, 29143818, 33961781]; RPS4X (IntAct/BioGRID) [PMID 22939629, 25901680, 26344197, 29143818]; RPS5 (IntAct/BioGRID) [PMID 22939629, 25901680, 26344197, 29143818]; RPS6 (IntAct/BioGRID) [PMID 22939629, 25901680, 26344197, 29143818, 29568061, 33961781]; RPS6KB2 (BioGRID) [PMID 25324306]; RPS7 (IntAct) [PMID 25901680, 29143818]; RPS8 (IntAct/BioGRID) [PMID 22939629, 25901680, 26344197, 29143818, 33961781].
RPL17 interacts with RPS9 (IntAct/BioGRID) [PMID 25901680, 26344197, 29143818, 33961781]; RPSA (IntAct/BioGRID) [PMID 22939629, 25901680, 29143818]; RRP12 (BioGRID) [PMID 33961781]; RRP1B (IntAct) [PMID 20926688]; RRP8 (BioGRID) [PMID 33961781]; RRS1 (IntAct/BioGRID) [PMID 28514442, 33961781]; RSBN1 (BioGRID) [PMID 33961781]; RSBN1L (BioGRID) [PMID 33961781]; RSL1D1 (BioGRID) [PMID 33961781]; SAR1A (BioGRID) [PMID 35844135]; SAR1B (BioGRID) [PMID 35844135]; SART3 (IntAct/BioGRID) [PMID 28514442, 33961781]; SCAF1 (BioGRID) [PMID 33961781]; SEC61A1 (BioGRID) [PMID 26344197]; SEC61B (BioGRID) [PMID 35271311]; SFN (BioGRID) [PMID 17361185]; SIRT6 (BioGRID) [PMID 34244565]; SLC1A2 (BioGRID) [PMID 26344197]; SMURF1 (BioGRID) [PMID 23184937]; SNAI1 (BioGRID) [PMID 29331416]; SNIP1 (BioGRID) [PMID 30404004]; SNRNP70 (BioGRID) [PMID 29802200]; SNUPN (IntAct/HPRD) [PMID 16169070]; SPRTN (BioGRID) [PMID 33567341]; SPTAN1 (IntAct/BioGRID) [PMID 30021884].
RPL17 interacts with SPTY2D1 (BioGRID) [PMID 33961781]; SRP19 (BioGRID) [PMID 35271311]; SRP68 (BioGRID) [PMID 33961781, 35271311]; SRP72 (BioGRID) [PMID 33961781, 35271311]; SRP9 (BioGRID) [PMID 35271311]; SRPK1 (BioGRID) [PMID 33961781]; SRPK2 (BioGRID) [PMID 33961781]; SRPK3 (BioGRID) [PMID 33961781]; SRRM1 (BioGRID) [PMID 33961781]; SRSF1 (BioGRID) [PMID 33961781]; SRSF3 (BioGRID) [PMID 33961781]; SRSF5 (BioGRID) [PMID 33961781]; SRSF6 (BioGRID) [PMID 33961781]; SSB (BioGRID) [PMID 35271311]; STAU1 (BioGRID) [PMID 23125841, 30948266, 33961781, 36232890]; STAU2 (BioGRID) [PMID 33961781]; STIP1 (BioGRID) [PMID 33239621]; SURF6 (BioGRID) [PMID 33961781]; TAF1 (BIND) [PMID 12808131]; TAF1B (BioGRID) [PMID 33961781]; TAF1C (BioGRID) [PMID 33961781]; TAF1D (BioGRID) [PMID 33961781]; TAGLN (IntAct) [PMID 32774160]; TARDBP (BioGRID) [PMID 20020773]; TFCP2 (BioGRID) [PMID 31501420].
RPL17 interacts with THAP3 (BioGRID) [PMID 33961781]; TIPARP (BioGRID) [PMID 35439318]; TMCO1 (BioGRID) [PMID 32820719]; TMPO (BioGRID) [PMID 28902428]; TNF (BioGRID) [PMID 27545878]; TOP2A (BioGRID) [PMID 35271311]; TOPORS (BioGRID) [PMID 33961781]; TP53 (BioGRID) [PMID 31152661]; TPT1 (IntAct) [PMID 27607350]; TRAF4 (BioGRID) [PMID 35895752]; TRIM23 (BioGRID) [PMID 35844135]; TRIM25 (BioGRID) [PMID 29117863]; TRIM28 (BioGRID) [PMID 29955894]; TRIM31 (BioGRID) [PMID 34650049]; TRIM33 (BioGRID) [PMID 36261009]; TRIM37 (BioGRID) [PMID 33194618]; TRIM67 (BioGRID) [PMID 36215168]; TTF1 (BioGRID) [PMID 33961781]; TUBG1 (BioGRID) [PMID 23443559]; TUFM (BioGRID) [PMID 22939629]; UBA52 (IntAct/BioGRID) [PMID 25901680, 26344197, 29143818, 33479117]; UBB (BioGRID) [PMID 26344197]; UBC (BioGRID) [PMID 26344197]; UBE2M (BioGRID) [PMID 28581483]; UBE2O (BioGRID) [PMID 33961781, 36273042].
RPL17 interacts with UBE3A (IntAct) [PMID 29426014]; UCHL1 (BioGRID) [PMID 32120844]; UFL1 (BioGRID) [PMID 32807901]; UPF1 (BioGRID) [PMID 33961781]; USP14 (BioGRID) [PMID 30425250]; UTP3 (BioGRID) [PMID 33961781]; VCAM1 (IntAct/BioGRID) [PMID 19738201, 22623428]; VCP (BioGRID) [PMID 35562734]; VRK1 (BioGRID) [PMID 28927264]; VRK3 (BioGRID) [PMID 28927264]; WDR5 (BioGRID) [PMID 33022573]; WDR74 (BioGRID) [PMID 33961781]; WWP2 (BioGRID) [PMID 31048545]; YAP1 (BioGRID) [PMID 25796446, 31501420]; YBX1 (BioGRID) [PMID 33961781]; YBX2 (BioGRID) [PMID 33961781]; YBX3 (BioGRID) [PMID 33961781]; YTHDC2 (BioGRID) [PMID 33961781]; ZBTB11 (BioGRID) [PMID 33961781]; ZBTB24 (BioGRID) [PMID 33961781]; ZBTB48 (BioGRID) [PMID 33961781]; ZC3H18 (IntAct/BioGRID) [PMID 29298432]; ZC3H8 (BioGRID) [PMID 33961781]; ZC3HAV1 (IntAct/BioGRID) [PMID 28514442, 33961781]; ZCCHC17 (BioGRID) [PMID 33961781].
RPL17 interacts with ZCCHC3 (BioGRID) [PMID 33961781]; ZCCHC9 (BioGRID) [PMID 33961781]; ZCRB1 (BioGRID) [PMID 33961781]; ZFP62 (BioGRID) [PMID 33961781]; ZKSCAN8 (BioGRID) [PMID 33961781]; ZNF184 (BioGRID) [PMID 33961781]; ZNF189 (BioGRID) [PMID 33961781]; ZNF2 (IntAct/BioGRID) [PMID 28514442, 33961781]; ZNF22 (BioGRID) [PMID 33961781]; ZNF346 (BioGRID) [PMID 33961781]; ZNF354A (BioGRID) [PMID 33961781]; ZNF358 (BioGRID) [PMID 33961781]; ZNF445 (BioGRID) [PMID 33961781]; ZNF48 (BioGRID) [PMID 33961781]; ZNF512 (BioGRID) [PMID 33961781]; ZNF574 (BioGRID) [PMID 33961781]; ZNF616 (BioGRID) [PMID 33961781]; ZNF629 (BioGRID) [PMID 33961781]; ZNF638 (BioGRID) [PMID 33961781]; ZNF668 (BioGRID) [PMID 33961781]; ZNF689 (BioGRID) [PMID 33961781]; ZNF70 (BioGRID) [PMID 33961781]; ZNF71 (IntAct/BioGRID) [PMID 28514442, 33961781]; ZNF770 (BioGRID) [PMID 33961781]; ZNF771 (BioGRID) [PMID 33961781].
RPL17 interacts with ZNF777 (BioGRID) [PMID 33961781]; ZNF865 (BioGRID) [PMID 33961781]; ZNF92 (BioGRID) [PMID 33961781]; ZRANB1 (BioGRID) [PMID 35944360].
RPL17 is in a complex with ACTA2 (CORUM) [PMID 12777385]; ACTG2 (CORUM) [PMID 12777385]; BRIX1 (CORUM) [PMID 12777385]; DDX21 (CORUM) [PMID 12777385]; DHX9 (CORUM) [PMID 12777385]; EBNA1BP2 (CORUM) [PMID 12777385]; EEF1A1 (CORUM) [PMID 12777385]; EEF2 (CORUM) [PMID 12777385]; FAU (CORUM) [PMID 14681386]; FBL (CORUM) [PMID 12777385]; GNL3 (CORUM) [PMID 12777385]; H1-10 (CORUM) [PMID 12777385]; H1-3 (CORUM) [PMID 12777385]; H2BC14 (CORUM) [PMID 12777385]; HNRNPA1 (CORUM) [PMID 12777385]; HNRNPM (CORUM) [PMID 12777385]; HNRNPU (CORUM) [PMID 12777385]; IGF2BP1 (CORUM) [PMID 12777385]; ILF2 (CORUM) [PMID 12777385]; ILF3 (CORUM) [PMID 12777385]; LUC7L2 (CORUM) [PMID 12777385]; LYAR (CORUM) [PMID 12777385]; MYBBP1A (CORUM) [PMID 12777385]; NAP1L1 (CORUM) [PMID 12777385]; NCL (CORUM) [PMID 12777385].
RPL17 is in a complex with NOLC1 (CORUM) [PMID 12777385]; NOP56 (CORUM) [PMID 12777385]; NOP58 (CORUM) [PMID 12777385]; NPM1 (CORUM) [PMID 12777385]; PWP1 (CORUM) [PMID 12777385]; RBM28 (CORUM) [PMID 12777385]; RNA28S5 (IntAct) [PMID 14681455, 25901680, 26684695, 30075139, 34081545, 36517592]; RNA5-8S5 (IntAct) [PMID 14681455, 25901680, 26684695, 30075139, 34081545, 36517592]; RNA5S17 (IntAct) [PMID 14681455, 25901680, 26684695, 30075139, 34081545, 36517592]; RPL10 (IntAct/CORUM) [PMID 12777385, 14681386, 14681455, 25901680, 26684695, 30075139 and 2 more]; RPL10A (IntAct/CORUM) [PMID 12777385, 14681386, 14681455, 25901680, 26684695, 30075139 and 2 more]; RPL10L (IntAct) [PMID 14681455, 25901680, 30075139]; RPL11 (IntAct/CORUM) [PMID 12777385, 14681386, 14681455, 25901680, 26684695, 30075139 and 2 more]; RPL12 (IntAct/CORUM) [PMID 12777385, 14681386, 14681455, 25901680, 26684695, 30075139 and 2 more]; RPL13 (IntAct/CORUM) [PMID 12777385, 14681386, 14681455, 25901680, 26684695, 30075139 and 2 more]; RPL13A (IntAct/CORUM) [PMID 12777385, 14681386, 14681455, 25901680, 26684695, 30075139 and 2 more]; RPL14 (IntAct/CORUM) [PMID 12777385, 14681386, 14681455, 25901680, 26684695, 30075139 and 2 more]; RPL15 (IntAct/CORUM) [PMID 12777385, 14681386, 14681455, 25901680, 26684695, 30075139 and 2 more]; RPL18 (IntAct/CORUM) [PMID 12777385, 14681386, 14681455, 25901680, 26684695, 30075139 and 2 more]; RPL18A (IntAct/CORUM) [PMID 12777385, 14681386, 14681455, 25901680, 26684695, 30075139 and 2 more]; RPL19 (IntAct/CORUM) [PMID 12777385, 14681386, 14681455, 25901680, 26684695, 30075139 and 2 more]; RPL21 (IntAct/CORUM) [PMID 12777385, 14681386, 14681455, 25901680, 26684695, 30075139 and 2 more]; RPL22 (CORUM) [PMID 12777385, 14681386]; RPL23 (IntAct/CORUM) [PMID 12777385, 14681386, 14681455, 25901680, 26684695, 30075139 and 2 more]; RPL23A (IntAct/CORUM) [PMID 12777385, 14681386, 14681455, 25901680, 26684695, 30075139 and 2 more].
RPL17 is in a complex with RPL24 (IntAct/CORUM) [PMID 12777385, 14681386, 14681455, 25901680, 26684695, 30075139 and 2 more]; RPL26 (CORUM) [PMID 12777385, 14681386]; RPL27 (IntAct/CORUM) [PMID 12777385, 14681386, 14681455, 25901680, 26684695, 30075139 and 2 more]; RPL27A (IntAct/CORUM) [PMID 12777385, 14681386, 14681455, 25901680, 26684695, 30075139 and 2 more]; RPL28 (IntAct/CORUM) [PMID 12777385, 14681386, 14681455, 25901680, 26684695, 30075139 and 2 more]; RPL29 (IntAct/CORUM) [PMID 12777385, 14681386, 14681455, 25901680, 26684695, 30075139 and 2 more]; RPL3 (IntAct/CORUM) [PMID 12777385, 14681386, 14681455, 25901680, 30075139]; RPL30 (IntAct/CORUM) [PMID 12777385, 14681386, 14681455, 25901680, 26684695, 30075139 and 2 more]; RPL31 (IntAct/CORUM) [PMID 12777385, 14681386, 14681455, 25901680, 26684695, 30075139 and 2 more]; RPL32 (IntAct/CORUM) [PMID 12777385, 14681386, 14681455, 25901680, 26684695, 30075139 and 2 more]; RPL34 (IntAct/CORUM) [PMID 14681386, 14681455, 25901680, 26684695, 30075139, 34081545 and 1 more]; RPL35 (IntAct/CORUM) [PMID 12777385, 14681386, 14681455, 25901680, 26684695, 30075139 and 2 more]; RPL35A (IntAct/CORUM) [PMID 12777385, 14681386, 14681455, 25901680, 26684695, 30075139 and 2 more]; RPL36 (IntAct/CORUM) [PMID 12777385, 14681386, 14681455, 25901680, 26684695, 30075139 and 2 more]; RPL36A (IntAct/CORUM) [PMID 12777385, 14681386, 14681455, 25901680, 26684695, 30075139 and 2 more]; RPL37 (IntAct/CORUM) [PMID 14681386, 14681455, 25901680, 26684695, 30075139, 34081545 and 1 more]; RPL37A (IntAct/CORUM) [PMID 12777385, 14681386, 14681455, 25901680, 26684695, 30075139 and 2 more]; RPL38 (IntAct/CORUM) [PMID 14681386, 14681455, 25901680, 26684695, 30075139, 34081545 and 1 more]; RPL39 (IntAct/CORUM) [PMID 12777385, 14681386, 14681455, 25901680, 26684695, 30075139 and 2 more]; RPL39L (IntAct) [PMID 14681455, 25901680, 30075139]; RPL3L (IntAct) [PMID 14681455, 25901680, 26684695, 30075139, 34081545, 36517592]; RPL4 (IntAct/CORUM) [PMID 12777385, 14681386, 14681455, 25901680, 26684695, 30075139 and 2 more]; RPL41 (IntAct/CORUM) [PMID 14681386, 14681455, 25901680, 26684695, 30075139, 34081545 and 1 more]; RPL5 (IntAct/CORUM) [PMID 12777385, 14681386, 14681455, 25901680, 26684695, 30075139 and 2 more]; RPL6 (IntAct/CORUM) [PMID 12777385, 14681386, 14681455, 25901680, 26684695, 30075139 and 2 more].
RPL17 is in a complex with RPL7 (IntAct/CORUM) [PMID 12777385, 14681386, 14681455, 25901680, 26684695, 30075139 and 2 more]; RPL7A (IntAct/CORUM) [PMID 12777385, 14681386, 14681455, 25901680, 26684695, 30075139 and 2 more]; RPL8 (IntAct/CORUM) [PMID 12777385, 14681386, 14681455, 25901680, 26684695, 30075139 and 2 more]; RPL9 (IntAct/CORUM) [PMID 12777385, 14681386, 14681455, 25901680, 26684695, 30075139 and 2 more]; RPL9P7 (IntAct/CORUM) [PMID 12777385, 14681386, 14681455, 25901680, 26684695, 30075139 and 2 more]; RPL9P8 (IntAct/CORUM) [PMID 12777385, 14681386, 14681455, 25901680, 26684695, 30075139 and 2 more]; RPLP0 (IntAct/CORUM) [PMID 12777385, 14681386, 14681455, 25901680, 26684695, 30075139 and 2 more]; RPLP1 (IntAct/CORUM) [PMID 12777385, 14681386, 14681455, 25901680, 26684695, 30075139 and 2 more]; RPLP2 (IntAct/CORUM) [PMID 12777385, 14681386, 14681455, 25901680, 26684695, 30075139 and 2 more]; RPS10 (CORUM) [PMID 14681386]; RPS11 (CORUM) [PMID 12777385, 14681386]; RPS12 (CORUM) [PMID 12777385, 14681386]; RPS13 (CORUM) [PMID 12777385, 14681386]; RPS14 (CORUM) [PMID 12777385, 14681386]; RPS15 (CORUM) [PMID 12777385, 14681386]; RPS15A (CORUM) [PMID 12777385, 14681386]; RPS16 (CORUM) [PMID 12777385, 14681386]; RPS17 (CORUM) [PMID 12777385, 14681386]; RPS18 (CORUM) [PMID 12777385, 14681386]; RPS19 (CORUM) [PMID 14681386]; RPS2 (CORUM) [PMID 12777385, 14681386]; RPS20 (CORUM) [PMID 14681386]; RPS21 (CORUM) [PMID 14681386]; RPS23 (CORUM) [PMID 12777385, 14681386]; RPS24 (CORUM) [PMID 12777385, 14681386].
RPL17 is in a complex with RPS25 (CORUM) [PMID 14681386]; RPS26 (CORUM) [PMID 14681386]; RPS27 (CORUM) [PMID 14681386]; RPS27A (CORUM) [PMID 14681386]; RPS28 (CORUM) [PMID 14681386]; RPS29 (CORUM) [PMID 12777385, 14681386]; RPS3 (CORUM) [PMID 14681386]; RPS3A (CORUM) [PMID 12777385, 14681386]; RPS4X (CORUM) [PMID 14681386]; RPS4Y1 (CORUM) [PMID 14681386]; RPS5 (CORUM) [PMID 14681386]; RPS6 (CORUM) [PMID 12777385, 14681386]; RPS7 (CORUM) [PMID 12777385, 14681386]; RPS8 (CORUM) [PMID 12777385, 14681386]; RPS9 (CORUM) [PMID 12777385, 14681386]; RPSA (CORUM) [PMID 14681386]; RSL1D1 (CORUM) [PMID 12777385]; SCYL2 (CORUM) [PMID 12777385]; SLC25A5 (CORUM) [PMID 12777385]; SNU13 (CORUM) [PMID 12777385]; SRP14 (CORUM) [PMID 12777385]; SRPK1 (CORUM) [PMID 12777385]; TCOF1 (CORUM) [PMID 12777385]; TOP1 (CORUM) [PMID 12777385]; TUBA1A (CORUM) [PMID 12777385].
RPL17 is in a complex with TUBB1 (CORUM) [PMID 12777385]; TUFM (CORUM) [PMID 12777385]; U2AF1 (CORUM) [PMID 12777385]; U2AF2 (CORUM) [PMID 12777385]; UBA52 (IntAct/CORUM) [PMID 14681386, 14681455, 25901680, 26684695, 30075139, 34081545 and 1 more]; YBX1 (CORUM) [PMID 12777385].